3'-5' DNA/RNA helicase activity
Escherichia coli K-12, Gene Ontology annotations

Unwinding of a DNA/RNA duplex in the 3' to 5' direction, driven by ATP hydrolysis.

Identifier: GO:0033679
Synonyms: 3' to 5' DNA/RNA helicase activity; ATP-dependent 3' to 5' DNA/RNA helicase activity; ATP-dependent 3'-5' DNA/RNA helicase activity
Parent terms: is a DNA/RNA helicase activity
Aspect: molecular function
Evidence codes: IDA direct assay

Genes annotated directly (1):
- lhr (ATP-dependent helicase Lhr): enables, IDA PMID:33744958
